Organism: Homo sapiens
Source: ChEA3 tissue library, endocrine glands
Content: genes co-expressed with the factor in samples of this tissue

Co-expressed genes (300):
NEK5 HS3ST1 UBE2D4 RP11-93O17.2 CTD-2521M24.4 RP11-484L7.1 RP11-354K4.1 PHACTR1 ZNF688 CLDN11 DCD AMER2 RPGRIP1 RP11-628J14.1 HEPACAM GBP1P1 RP11-113I24.1 RPSAP48 RHOXF2B CCNI2 FAM76A KCNJ3 AC006509.7 SCYL3 WIPF3
SLC25A48 PRRT2 PLAC8 PDGFA SENP2 AL353898.1 TNFSF13B MSR1 SPATA4 FANCD2 RBFOX3 ADD2 KLLN ARID3A NCALD PLEKHA3 NTNG1 RASGEF1B ZNG1E RPS6KA6 ZNF302 CCDC170 MIR1915HG SLC60A2P1 SLC25A45
DPP6 GPM6A LPAR4 SIX3 AFMID LRRC69 MAST3 PCDHGA10 RP3-499B10.3 PLAG1 RPS3AP46 PPM1N ZNF283 LCMT2 CACNA1A NPM1P40 SCIN BTN3A2 GFOD1 DLX6 MED19 CSF2RA APOBEC3D MS4A2 NMD3
RAB12 DIS3L GMFB ARHGEF26 TIMM50 NKX3-1 DNMT3A APOOL CARMIL1 PCDHB1 B3GNT7 NEUROD2 AC000367.1 AC004953.1 KCNG4 SKA1 POU5F1 RP11-407P2.1 MORC2 FGF23 ZNF835 HMGN1P14 PRRG3 CA14 SINHCAFP3
STK31 KAT7 AL645728.1 TNIP3 VRK3 EEF1A1P31 ANKS1B PTGR3 FAM124A OSBPL6 ZNG1C ME2 DDX4 RBM22P2 RPSAP75 MARCHF6 CEP43 UBTFL11 BMPR1B GABBR2 MYO15A NAALADL2 SEZ6 SOX11 USP8
BACH2 KBTBD12 SHOX PLD5 ZNF333 CRIPT INPP5F RP11-43P5.1 KCNJ15 MIX23 MTND4LP30 ADAMTS4 ESRRB CYP2C19 HNF4A UBE2N DPPA3 RNF122 RP5-928E24.4 WNT3 AC012454.4 MOGAT3 BEST1 RP11-462B18.1 ST8SIA1
RP11-680E19.1 P2RX3 MTRNR2L7 PPM1K LRTM1 PKD1L2 PPP3CA CTD-2062F14.2 METTL2A ZNF396 SNRPG B3GAT2 LYPD4 MRPS23 KLRK1 MARVELD2 DAW1 TBR1 MTHFD2P1 CCNDBP1 LMOD3 CD209 ANKRD13D GABRA3 AKAP5
SENP5 CTC-539A10.7 MLLT3 COMMD4 KMT5C ANKRD1 TCL1B MTCO1P14 CENPH FUT2BP ARID5B MIXL1 SFXN5 GDPGP1 EMP2 RP11-270M14.1 RP11-179A10.2 MTATP6P2 TTC39C DCUN1D3 MYADML RP5-994D16.11 CDIN1 HNRNPA1P3 SARDH
ZNF26 MAFF PDCD4 CPEB1 NEUROD1 MYOG CRB1 SLC2A4 MACC1 DRAXIN RP11-382D8.5 GPR37L1 SRCIN1 NUDT6 MAEL SEC14L3 EYA1 EFNA5 RNF152 RP11-38O23.4 SAMD15 RP11-154D6.2 GTSF1 FABP2 KNL1
RP1-34L19.1 SP110 KCNJ2 ZNF707 SCGB2A2 SP100 HIF3A CELF4 DNAJB5P1 CFAP251 TEX11 LPIN3 COX6C SCUBE1 TFAP4 ZNF554 RP11-461G12.2 TRMT10C BUB1B DAND5 RP11-15G8.1 GPR35 ZNF788P DAAM1 MAST4
DNAJC21 RP11-324H7.1 NOVA1 PKP2 SLC60A1 LRRC4C AC073055.2 SEPTIN12 CA5A RPL23AP15 BEND2 ZNF280B RPL21P13 MTCO1P40 ST18 DHODH SMIM31 RP11-267J23.1 CCNB1IP1 NOG RPL12P13 AC111200.2 USP27X MTND4P6 RP11-503N18.5
CHEK2 FCRL2 BUB3P1 RPS6P20 CHMP4B MTND6P4 RP11-286N22.8 ALKBH4 MTCO2P12 LEPROTL1 ZNF558 NIP7 LMNTD1 ADRA1A MORN3 LGI1 FLT3LG LRRC36 SPG7 SRGAP1 ADAM5 LIN52 RP11-312J18.5 AIPL1 HECW1

Transcription factor: ZNF414 (zinc finger protein 414)
